Organism: Mus musculus
Source: TransmiR v3, ChIP-seq

Level 1: binding at a predicted promoter (9):
mmu-mir-7237, mmu-mir-101c, mmu-mir-7065, mmu-mir-5136, mmu-mir-5112, mmu-mir-187, mmu-mir-12191, mmu-mir-7036a, mmu-mir-21a

Level 2: binding at a promoter supported by high-throughput data (13):
- mmu-mir-7020
- mmu-mir-697
- mmu-mir-6913
- mmu-mir-7027
- mmu-mir-6905
- mmu-mir-1958
- mmu-mir-7008
- mmu-mir-6984
- mmu-mir-6928
- mmu-mir-6359
- mmu-mir-7038
- mmu-mir-6967-1
- mmu-mir-7081

Transcription factor: Rora (RAR-related orphan receptor alpha)
